inositol-1-diphosphate-2,3,4,5,6-pentakisphosphate diphosphatase activity
Candida albicans SC5314, Gene Ontology annotations

Catalysis of the reaction: 1-diphospho-1D-myo-inositol 2,3,4,5,6-pentakisphosphate + H2O = 1D-myo-inositol 1,2,3,4,5,6-hexakisphosphate + phosphate + 2 H+.

Identifier: GO:0052843
Synonyms: inositol 1-diphosphate 2,3,4,5,6-pentakisphosphate 1-diphosphatase activity; inositol 1-pyrophosphate 2,3,4,5,6-pentakisphosphate 1-pyrophosphatase activity
Parent terms: is a inositol diphosphate pentakisphosphate diphosphatase activity
Aspect: molecular function
Evidence codes: IEA electronic annotation

Genes annotated directly (1):
- SIW14 (putative tyrosine protein phosphatase): enables, IEA
